# 19061838-TableS13

Organism: Homo sapiens
Source: Harmonizome dataset GeneSigDB Published Gene Signatures
Set type: PubMedID
Association: gene-PubMedID associations by PubMedID of publication reporting gene signature
Measurement: association by data aggregation

Genes (340):
CYSLTR1, NRN1, KLKB1, ITIH4, CSRP2, SLC37A4, RCN2, BASP1, PLG, CYLD, CYP2F1, TRPS1, CRABP2, TGIF1, MPO, SMARCA1, LRP12, PDZD2, ZRANB1, PDZRN3, SNN, SPP2, ARPP19, ADGRL1, OLFM4,
TSPYL4, HAND2, SMARCD3, MATN2, GPC1, PNO1, TNFRSF11A, HAAO, UPK1B, FRYL, DHCR24, SLC30A9, QPRT, SLC16A2, GCDH, EBP, CAPN6, ARMCX2, FGB, SATB1, CST6, EFNB2, PECR, LBP, PDGFC,
SERPINH1, CPS1, PLOD2, TF, ALOX5AP, LRP1, TAC1, GDF10, CD248, PGM2, LCP1, ACSL1, RARB, SP4, LYST, PGK2, SERPINA10, MEST, B4GALT2, CROT, GLDC, RHOB, CLTC, TAPBP, GRIK1,
TACC1, CCN4, VTN, ANGPTL3, SERPINE2, LCAT, SERPING1, PTX3, PIPOX, CD3G, PYGL, ANXA1, SMPDL3A, MORC4, RBM14, RDH5, CTNS, MAN2A1, TMEFF1, PCYT2, STAB2, HOXC6, KNG1, MST1, PTPRS,
ACKR3, ARG1, LGALS9, GSTT2, CDH16, LRFN4, KLHL22, GSTT1, NSDHL, SQOR, NPAS2, MDK, CPQ, DLG3, HMGN3, ACADM, PRRX2, GCAT, CYP27A1, ASGR2, LIPC, IGFBP5, CA5A, RAB11FIP3, ACAA2,
MARCHF5, HMGCS1, TTC3, ABCA8, GM2A, F2, MORF4L1, SOCS6, AFM, FMO1, CTPS1, TGFB2, SRM, NGLY1, PINK1, ALDH3A2, NDRG1, BRCA1, SLC39A6, MAOB, WT1, EVL, ITGA8, ALDH1B1, F12,
CD68, PCSK7, SERPINF1, PDGFRA, PDPN, AQP1, MGAT5, PRG2, GRIK5, PAFAH1B3, EMCN, TRO, BDH1, ASB4, AMBP, PFN2, SPAG5, KIF13B, PLAC8, MFAP2, PDIA5, SERPINA1, CD302, DPYS, IL1RN,
SPATS2, RWDD1, HBZ, RNF138, SELENBP1, GOLT1B, SEMA3D, JAK2, GRWD1, CDC50B, PLK2, KDELR3, SLC44A4, TSPAN6, DDX27, EHBP1, NCAPH2, RAD52, ZNF423, SLC2A4, SMARCA2, CYBB, HMGCS2, TTPA, RBM34,
HSD17B2, NR2F1, PCK2, AGT, DHRS7, DCXR, ALDH1L1, CTBP2, PLS3, GC, APOF, HAGH, SAA4, FAH, PRTN3, COLEC12, POGK, CRP, CBFB, ABCA7, MTARC1, SLC12A2, C9, PPIC, FGF13,
IGFBP1, HLA-A, ECH1, LTF, TBCB, MYCN, HP, F11, HMGN1, TMPRSS2, NEO1, GJA1, ADGRE1, FKBP3, SEMA3A, CSAD, PKN2, MARCKSL1, FGA, NES, WASF1, AMY2A, LXN, GAS1, NDN,
SLC27A5, CLPX, FGG, DUSP4, FZD2, GSTM5, LCN2, GPLD1, SLC22A3, F10, ETFA, PON3, SERPIND1, C8A, COL5A2, LARGE1, PTN, ITIH2, APOB, PXDN, PFDN4, SMYD2, TFR2, PSAP, TMEM47,
CFP, AQP9, SYNE2, GAMT, BHMT, NID1, SLC25A4, HEPH, TST, IGF2BP2, TMEM50B, SEMA4G, RIDA, PTBP2, KCTD15, C8G, SH3GL3, MAP4K1, GJB1, GSTM1, PKM, SLC39A4, OVOL1, ID3, ZNF76,
IFRD1, RECK, FLRT3, LDB2, RPRM, AKT3, SERPINC1, A2M, ITIH1, GNMT, RCN1, FKBP10, PDE8A, ITIH3, HDAC2, BNC1, PLA1A, AHSG, FDFT1, FKBP11, POLR1E, KIFAP3, ENTPD5, ISG20, NNAT,
TULP4, PCOLCE2, H6PD, ST6GAL1, PROC, B3GNT3, HMOX1, ABCC6, COL18A1, CAMP, PHYH, PGLYRP1, ARMCX1, FN1, AFAP1

Study: PMID:19061838
Link: http://genesigdb.org/genesigdb/signaturedetail.jsp?signatureId=19061838-TableS13
